Compounds and their targets, DGIdb
Organism: Homo sapiens

ISOBUTYRIC ACID: FFAR3 (agonist; GuideToPharmacology); FFAR2 (agonist; GuideToPharmacology)
FHQC: FFAR3 (modulator; GuideToPharmacology)
GRIFOLIC ACID METHYL ETHER: FFAR4 (agonist; GuideToPharmacology)
COMPOUND A [PMID 24997608]: FFAR4 (agonist; GuideToPharmacology)
GRIFOLIC ACID: FFAR4 (agonist; GuideToPharmacology)
NCG21: FFAR4 (agonist; GuideToPharmacology)
TUG-1197: FFAR4 (agonist; GuideToPharmacology)
GW9508: FFAR4 (agonist; GuideToPharmacology); FFAR1 (agonist; GuideToPharmacology)
MYRISTIC ACID: FFAR4 (agonist; GuideToPharmacology); FFAR1 (agonist; GuideToPharmacology); PPARA (DTC)
PLASMINOGEN: FGA (cleavage; ChEMBL); FGG (cleavage; ChEMBL); FGB (cleavage; ChEMBL)
ALFIMEPRASE: FGA (cleavage; ChEMBL, TdgClinicalTrial); FGG (cleavage; ChEMBL, TdgClinicalTrial); FGB (cleavage; ChEMBL, TdgClinicalTrial)
FIBRINOGEN, HUMAN: FGA (positive modulator; ChEMBL); FGB (positive modulator; ChEMBL); FGG (positive modulator; ChEMBL)
BICIROMAB BRALLOBARBITAL: FGB (binder; ChEMBL)
ALDAFERMIN: FGF1 (activator; ChEMBL); KLB (activator; ChEMBL); FGFR4 (activator, agonist; ChEMBL, GuideToPharmacology)
FAZPILODEMAB: FGF1 (agonist; ChEMBL); KLB (agonist; ChEMBL)
PEGBELFERMIN: FGF1 (agonist; ChEMBL); KLB (agonist; ChEMBL); FGF21 (TTD)
SPRIFERMIN: FGF18 (TTD)
FGFR4 INHIBITOR H3B-6527: FGF19 (CIViC)
ESTRADIOL DIPROPIONATE: FGF2 (NCI); AR (DTC)
PHOTOSENSITIZING AGENT: FGF2 (NCI); DDIT3 (NCI); HSPA4 (NCI)
DVC1-0101: FGF2 (TTD)
PF-05231023: FGF21 (TTD)
NSC-135810: FGF22 (DTC); EHMT2 (DTC); PLK1 (DTC)
MORACIN M: FGF22 (DTC); RACGAP1 (DTC)
BUROSUMAB-TWZA: FGF23 (inhibitor; ChEMBL, TTD)
ALFERMINOGENE TADENOVEC: FGF4 (TTD)
Keratinocyte growth factor (KGF): FGF7 (TTD)
FGF/VEGF RECEPTOR TYROSINE KINASE INHIBITOR, PD173074: FGFR1 (CIViC); FGFR4 (CIViC)
CYY292: FGFR1 (JAX-CKB)
NGI-1: FGFR1 (JAX-CKB)
ZOTATIFIN: FGFR1 (JAX-CKB); FGFR2 (JAX-CKB)
FIIN-1: FGFR1 (JAX-CKB); FGFR2 (JAX-CKB)
ODM-203: FGFR1 (JAX-CKB); FGFR2 (JAX-CKB)
GUNAGRATINIB: FGFR1 (JAX-CKB); FGFR3 (JAX-CKB); FGFR2 (JAX-CKB)
FGFR/CSF-1R INHIBITOR 3D185: FGFR1 (JAX-CKB); FGFR3 (JAX-CKB); FGFR2 (JAX-CKB)
ZOLIGRATINIB: FGFR1 (JAX-CKB, OncoKB, TTD); FGFR3 (JAX-CKB, OncoKB, TTD); FGFR2 (JAX-CKB, OncoKB, TTD)
TOPICAL POTASSIUM DOBESILATE: FGFR1 (TTD)
COMPOUND 7R [PMID: 26080733]: FGFR1 (inhibitor; GuideToPharmacology)
TOCERANIB: FGFR1 (inhibitor; GuideToPharmacology); PDGFRA (inhibitor; GuideToPharmacology); KDR (inhibitor; GuideToPharmacology)
FIIN-3: FGFR2 (JAX-CKB)
